microRNA set: Renin-angiotensin system
Species: Mus musculus
Database: miEAA, KEGG mature

microRNAs (39):
mmu-miR-1195 mmu-miR-124-3p mmu-miR-139-5p mmu-miR-19b-3p mmu-miR-26a-5p mmu-miR-290a-5p mmu-miR-292a-5p mmu-miR-297b-3p mmu-miR-301b-3p mmu-miR-3060-3p mmu-miR-3065-5p mmu-miR-3076-3p mmu-miR-3082-5p mmu-miR-3089-5p mmu-miR-324-3p mmu-miR-338-3p mmu-miR-339-5p mmu-miR-340-5p mmu-miR-344d-3p mmu-miR-344e-3p mmu-miR-3470b mmu-miR-34a-5p mmu-miR-34b-5p mmu-miR-34c-5p mmu-miR-362-5p
mmu-miR-376c-3p mmu-miR-410-3p mmu-miR-449a-5p mmu-miR-449b mmu-miR-449c-5p mmu-miR-466a-3p mmu-miR-466d-3p mmu-miR-466e-3p mmu-miR-467g mmu-miR-546 mmu-miR-665-3p mmu-miR-682 mmu-miR-759 mmu-miR-804
